Set: pneumothorax
Species: Homo sapiens
Database: Harmonizome dataset HPO Gene-Disease Associations
Link: http://compbio.charite.de/hpoweb/showterm?id=HP:0002107
Set type: phenotype
Association: gene-phenotype associations by mapping disease genes to disease phenotypes
Measurement: association by data aggregation

Genes (7):
ADAMTS2, CHST14, COL3A1, FBN1, FLCN, HRAS, TGFB2
